Organism: Sus scrofa
Source: Gene Ontology annotations
Aspect: biological process
Evidence codes: IBA biological aspect of ancestor; IEA electronic annotation

Genes annotated directly (3):
- SLC2A10 (solute carrier family 2 member 10): involved in, IEA
- SLC2A1 (solute carrier family 2 member 1): involved in, IBA; IEA
- SLC5A1 (solute carrier family 5 member 1): involved in, IBA; IEA

Genes annotated directly: involved in, IBA (10):
SLC2A7, SLC2A3, SLC2A5, SLC2A2, SLC2A4, SLC5A4, SLC5A2, SLC2A11, SLC2A9, LOC102159834

Further genes annotated to more specific terms (4):
- SLC27A1 (solute carrier family 27 member 1)
- SLC27A4 (solute carrier family 27 member 4)
- TRARG1 (trafficking regulator of GLUT4 (SLC2A4) 1)
- ZDHHC7 (zinc finger DHHC-type palmitoyltransferase 7)

GO term: D-glucose import across plasma membrane
The directed movement of D-glucose from outside of a cell, across the plasma membrane and into the cytosol.
Identifier: GO:0098708
Synonyms: glucose import across plasma membrane; glucose import into cell
Parent terms: is a hexose import across plasma membrane; is a D-glucose transmembrane transport
Child terms with annotated genes: glucose import in response to insulin stimulus (5)
